Organism: Rattus norvegicus
Source: Rat Genome Database Pathway Ontology annotations
Evidence codes: ISO sequence orthology

Genes annotated directly: ISO from SMPDB (30):
- Adra1a (adrenoceptor alpha 1A)
- Atp1a1 (ATPase Na+/K+ transporting subunit alpha 1)
- Atp1a2 (ATPase Na+/K+ transporting subunit alpha 2)
- Atp1a3 (ATPase Na+/K+ transporting subunit alpha 3)
- Atp1a4 (ATPase Na+/K+ transporting subunit alpha 4)
- Atp1b1 (ATPase Na+/K+ transporting subunit beta 1)
- Atp1b2 (ATPase Na+/K+ transporting subunit beta 2)
- Atp1b3 (ATPase Na+/K+ transporting subunit beta 3)
- Atp1b4 (ATPase Na+/K+ transporting family member beta 4)
- Cacna1a (calcium voltage-gated channel subunit alpha1 A)
- Cacna2d2 (calcium voltage-gated channel auxiliary subunit alpha2delta 2)
- Cacnb1 (calcium voltage-gated channel auxiliary subunit beta 1)
- Chrna4 (cholinergic receptor nicotinic alpha 4 subunit)
- Chrnb2 (cholinergic receptor nicotinic beta 2 subunit)
- Drd1 (dopamine receptor D1)
- Fxyd2 (FXYD domain-containing ion transport regulator 2)
- Grin1 (glutamate ionotropic receptor NMDA type subunit 1)
- Grin2a (glutamate ionotropic receptor NMDA type subunit 2A)
- Grin3a (glutamate ionotropic receptor NMDA type subunit 3A)
- Htr1a (5-hydroxytryptamine receptor 1A)
- Kcnd2 (potassium voltage-gated channel subfamily D member 2)
- Kcnip2 (potassium voltage-gated channel interacting protein 2)
- Oprm1 (opioid receptor, mu 1)
- Pcsk2 (proprotein convertase subtilisin/kexin type 2)
- Pomc (proopiomelanocortin)
- Scn10a (sodium voltage-gated channel alpha subunit 10)
- Scn1b (sodium voltage-gated channel beta subunit 1)
- Slc6a2 (solute carrier family 6 member 2)
- Slc6a3 (solute carrier family 6 member 3)
- Slc6a4 (solute carrier family 6 member 4)

Pathway: prilocaine pharmacodynamics pathway
The pathway of prilocaine-target interaction and of the biochemical or physiological responses to drug. The drug exerts its effects by blocking the voltage-gated sodium channels. Genetic variations can cause differences in the response of the organism to the drug.
Identifier: PW:0002246
Parent terms: is a prilocaine drug pathway
